# chromatin remodeling (GO:0006338)

Organism: Danio rerio
Source: FishEnrichr library GO Biological Process GeneRIF Predicted zscore
Set type: genes predicted for the term from their co-expression with genes already linked to it

Genes (113):
adar, ajuba, alcamb, ambra1b, anln, aspm, aurka, axin1, bmb, bmp15, ca15b, cad, caprin2, carm1, ccm2, ccnb1, ccnb2, ccne1, cdc25b, cdk2, cdt1, cfdp1, chd7, chd8, cnot8,
ctbp1, ctcf, ctnna1, ctnnb2, ctsba, cyp11a1.1, ddx39ab, ddx46, desi2, dnmt1, dtl, dvl2, elavl1a, elavl2, eomesa, epb41l5, epcam, esco2, fbl, fgfr1a, gdf3, gspt1l, hcfc1a, hdac1, heatr1,
hells, hmmr, irag2, jmjd6, kif11, lama1, llgl1, lmo7b, lnx2b, med24, micall2a, micall2b, mid1ip1l, mylipa, nanog, ncapd2, ncaph, nolc1, nucleolin, nusap1, ocrl, pak4, panx1a, pcna, pik3c2b,
plk1, pou5f3, ppfia1, prim1, prmt6, prpf8, rac1a, racgap1, rad21a, rarab, rnpc3, ror2, ruvbl2, sae1, sall4, sass6, scrib, slc16a3b, smad2, smad5, smarca4a, smyd5, snai1a, snu13b, sox19b,
ssrp1a, tbp, tjp3, tnpo2a, top2a, trappc11, ttk, uhrf1, unga, utp25, vangl2, wnt8a, znf574
